hsa-miR-944
Homo sapiens, ENCORI (starBase), predicted sites supported by Argonaute CLIP-seq

Targets (1922):
PDE4D, ALCAM, ANKRD46, EEF2K, HMGXB4, ZNF292, ZNF680, RNF115, TTC3, BNIP2, SREK1, MOSMO, TFAP2C, EPB41L4B, AZIN1, ATP1B1, PPP4R3A, NF1, LDHA, DMXL2, PJA2, EEF1AKMT2, NDUFA5, DCTN4, FOXO1,
TPM3, DTL, PNRC2, GNAI1, RRP15, OSBPL8, RALA, SLC2A10, MME, CFL2, MAGEF1, SLC38A2, TTN, YRDC, WAC, MED9, FAM135A, KAT2B, RAB6A, RHOA, MPHOSPH9, PDCL, TET3, SNTB2, PPP1R12A,
CPEB4, YY1, SMYD2, SPTLC1, LYRM7, DLAT, CASK, NHLRC2, ITGA1, TRPM7, KPNA3, LSM3, UAP1, KMT2C, APAF1, KIF5B, SHROOM2, ZDHHC5, TMF1, ARHGAP5, WDR1, TRIM32, AGPAT3, E2F3, SLC44A1,
NSD2, NR2F2, PPM1L, ZNF257, TENT5C, ZNF695, N4BP2L2, NCEH1, TET2, AL138752.2, SEMA3C, DDHD1, ZC3H12C, RBM24, SOS1, EZH2, SLAIN2, IMPA1, TLE1, SSR1, SACS, ABCA1, ANP32E, RNF34, TFAM,
TAF4, WWTR1, BCCIP, RPS6KC1, CAPRIN1, PIK3C2A, TMED5, DDX3X, GPCPD1, PFKFB2, HSPE1, LIN7C, RBM7, GOSR1, KIF3A, TBR1, STX7, SPCS3, ZBTB21, TLK1, CDV3, RAB11A, ANO6, PAPOLA, AP1AR,
TNFRSF10B, SKP1, LARP4, MAPK1, DDI2, TXNDC5, PANK3, MRPS25, NR2F1, FEM1C, MIB1, BZW1, ACSL1, CERT1, SRSF10, PLCXD3, LARP4B, SLC7A1, SLF2, YPEL2, ZDHHC21, RBM38, AHCTF1, SDE2, ERG,
LIMCH1, FIGN, QSER1, CACUL1, KLHL42, NIPA1, ZNF264, EIF1AX, PPP3CA, AMIGO2, RNF149, ABI2, MMD, RNF144B, PHLPP2, FGD4, TRPS1, GLO1, LZIC, SDAD1, PHLDB2, KDSR, DICER1, BACH1, ITGA2,
THAP2, PRR14L, CNOT4, UBR3, TMEM267, CCNL2, DYRK2, VCPIP1, AMOTL2, TOMM70, HOXD13, LAPTM5, SLC30A1, ADSS2, MYL12A, SEPTIN2, CNBP, MYSM1, CSRNP3, ZMPSTE24, EXOC5, TXNL1, HIVEP2, SLC25A40, PI15,
SRSF1, ADGRG6, MYO5A, KLHL2, ACTR10, IGF2R, ABLIM1, SMARCA5, PROX1, CEP350, AKAP6, BMPR2, GLRB, MXRA7, CLDND1, IREB2, F2RL1, CTNNA1, NCKAP5, MYEF2, SLC30A7, MANEA, LDLRAD4, FAM91A1, SYNJ2BP,
ERG28, NKAIN2, ZNF805, ZFR, BNIP3L, SWAP70, CDC73, ARHGAP18, PHACTR4, SLTM, ESYT2, CCNC, ZBTB10, NAPG, RMND5A, ZDHHC2, RETREG3, TAF11, ATP8B2, RBBP5, RHOB, DEPP1, GCLM, ANXA7, IGF2BP1,
MYO5C, DESI1, IFI16, CCNG2, PIGO, ERBIN, FUT9, UBL3, MOB1B, NUP54, HMGA2, AC244197.3, RECK, TMX1, FZD4, BTRC, POGK, PRDX3, FNDC3B, ST3GAL6, BEND3, USP53, EIF3M, CDC14A, EIF5A2,
DCAF6, CREB5, MEF2D, SGMS2, TMPO, CADPS2, REPIN1, CADM2, EBAG9, CHSY3, PMEPA1, IGF2BP3, HOOK3, CNTN1, UBE2T, SYNJ1, ZNF792, PBRM1, PTX3, PLEKHB2, ZNF431, UBE2K, NRIP1, RARB, CTBP1,
SRSF4, ATP5MK, STAG2, MSANTD3, RCOR1, ZNF609, RASA2, RAB11FIP2, TSPAN13, ATP6V1G1, SLC23A2, SPOPL, KPNA4, UGCG, SLC25A36, KIF14, PCNX1, PALLD, IDH1, PPP2CB, LATS1, TBL1XR1, PDCD6-AHRR, NME1, BTG2,
ECHDC1, ZNF81, RASSF8, KMT2E, BTF3L4, LYPLA1, RPS6KB1, STAM2, PPP2R5A, HS3ST1, ZFYVE16, EMP1, MIER1, ATXN7, DENND1B, ATP11C, EMSY, PTEN, CFAP298, AAK1, SIKE1, RFTN2, SBF2, ZNF585B, ZNF107,
CDC23, ZNF770, BCAR3, SNRNP27, SPARCL1, RALGAPA1, TANK, ARMC8, CAB39, RBM3, KLHL24, WDR17, DUSP6, UBXN4, CFAP97, TVP23C, ENSA, DOCK4, TM9SF3, CCPG1, AC118553.2, ATN1, MCMBP, PIP5K1A, RIC1,
ISCA1, LAMC1, BMI1, RDH10, SLITRK4, ZDBF2, LRIF1, ASPH, SFMBT2, PAPOLG, ZNF24, TSNAX, CCDC47, ATXN2, PGM2L1, NDUFS1, CBFB, KMT5B, LRRC40, COA6, SOCS5, VPS36, CCDC186, ZSCAN9, MBLAC2,
FER, CCDC6, RANBP9, PPP1CB, RAB10, PPP6R2, AMD1, KLF2, TSN, DEK, CRY1, MYO6, CHMP2B, MED1, DR1, CHMP5, DHX38, TOMM5, GTPBP10, TMEM126B, COX7B, SPRTN, NEMP1, ZNF626, TXNIP,
UBXN2B, QKI, CANX, CTH, TNC, ZRANB2, HADHB, PLOD2, CCNT2, RPP25, CHD9, TOP2A, HACE1, DYNC1I2, SCAMP1, MRPL42, BAG2, DNAJB1, SC5D, ATOSA, TNFAIP1, TAF8, F2R, MEX3A, KIF5C,
OPTN, SPOCK3, PTBP2, PMP22, ITPRID2, RFC3, GOLM2, RNF138, FRK, IKBIP, RPS6KA3, BAALC, WDR82, SPAST, LGR4, DDX17, IGF1R, NR3C2, NEDD4, UBE2B, RALGAPB, C5orf24, CCSAP, PROSER1, SORBS1,
MARS2, POU2F1, WDR26, PSMD12, TMEM170B, VPS13A, TRAF3, THAP10, ABCC5, FLVCR1, CSRNP1, RAP2C, ATP2B4, OXR1, EPC2, RRS1, NAV2, JARID2, EAF1, UBR5, ZNF248, DEGS1, FOXK1, LSM6, AC099811.2,
GAB1, RPS29, ADO, GLRA3, DIPK2A, EN2, STARD7, RNF157, INSIG2, PLEKHA1, ZBTB41, CYRIA, SORT1, VMA21, FLI1, NR1D2, SCRN1, KIAA0232, KLHDC2, SS18, HIPK1, CNST, RLIM, ZBTB33, RAC1,
SORL1, PAK2, SCD, PHTF2, TM2D2, CXCL5, VDAC1, ZNF254, TASOR2, DIP2B, MDM4, IL1RAP, AUH, KLF5, ATP5MJ, PERP, NUDT12, SYAP1, SLC19A2, SLC38A1, MAP3K8, ATAD1, DNAJB9, TMTC1, BLZF1,
MED17, ITCH, HNRNPH3, PNISR, ZMYM4, HNRNPA2B1, STEAP2, XPO4, PEX5L, TMT1A, ZNF236, TOB1, STC1, CDK2, GTF3C3, IGF2BP2, TMEM70, RRM2B, NCKAP1, TFRC, HINT1, ZNF765, FAM117B, MYLK, ZFHX4,
SEPTIN11, TUBE1, CASQ2, ATP2A2, RCBTB1, CHM, FBXO34, NCOA3, GABRB2, PLCH1, CALCRL, CARD19, ONECUT2, RPRD1A, ALG2, STK24, TOMM22, PUM1, RNF146, TMEM178A, PLEKHH1, PIM1, KDM5B, CYBB, NEXN,
GALNT3, STOX2, MTMR9, CEP83, GORASP2, BRI3, HIVEP1, MMP1, MORC3, TFPI, APC, PPP2CA, SYNCRIP, TIPRL, PRXL2A, PPM1F, CLDN12, SMAD3, EWSR1, EMCN, TRIM71, SRPRA, C17orf75, SACM1L, EIF2S3,
PDK4, BTBD3, L3MBTL3, FOXO3, SEC11A, ZBTB1, MPLKIP, GK, PLK2, ZNF780A, STARD4, MRGBP, SIRT1, STK39, RELCH, JAK1, ZSCAN32, SEL1L, MYO10, KRAS, PLEKHA5, LPP, AL135905.2, AKIRIN1, GABRA4,
MMS22L, FAM120A, SMC2, PPIP5K2, ENDOD1, C1D, WEE1, GFPT1, TBCEL, TLE4, WDR43, SNX16, INPP5F, TENT5A, FBXO8, TRIM2, NFAT5, CLCN3, CPEB2, SNX9, GLUD1, ATXN1L, SCG2, SLC1A1, PBX3,
SEC62, CUL2, ZNF678, MGAT4C, TVP23B, ERMP1, CCDC82, SH3BGRL2, PDCD6IP, TNS3, MEST, CERS6, FIGNL1, ZDHHC9, GATA3, KBTBD8, CDK19, TMEM47, SUCO, RBM19, FLRT2, MAPK1IP1L, FGFBP1, FZD3, TNFRSF11B,
RBM47, RNF4, CTHRC1, PLCL1, SRP9, DGKE, ACADSB, ETS2, TENT4B, XIAP, TRIM44, SSRP1, GTF2A1, NEK7, SETD7, RIMKLB, SLK, TRPC1, DCUN1D1, PEBP1, DDX5, BARD1, NAB1, LACTB2, CDC42EP4,
SSR3, SAMSN1, IDS, DIDO1, ABCA5, ENAH, BROX, SOX4, TGFA, TAB3, ZNRF2, HP1BP3, ARL5B, LRRC8C, ZBED6, NUP160, CD47, TCF12, RICTOR, PATL1, HTR2A, AC104472.3, KCTD3, C11orf87, PPP2R2A,
PREPL, ZNF267, YAF2, KLF4, HMGB1, CHMP1B, PTGES3, FNIP1, TRIM65, TSC22D2, ELMOD2, ZNF772, MTX2, ASPRV1, MTCL2, LYSMD3, POC1B-GALNT4, LURAP1L, SLC25A16, PGS1, MRPS31, PTP4A1, SEC24B, G3BP1, LASP1,
TMEM50A, NEGR1, CCND2, SYT4, SATB1, LCORL, PURB, RFX4, E2F7, UBE2V2, ATG12, BLOC1S5-TXNDC5, NFIB, COPB1, DRAM1, CAPN7, JCAD, ABCF2, IL17D, WNT5A, PPP3R1, DENND4C, FNIP2, CLIP4, RALYL,
CAND1, SETD2, ERBB4, PDS5A, ARID2, GRIA2, ZMAT3, GATAD2B, SAR1B, LMBR1, GALNT4, GALNT7, KIF11, BAG4, CUL3, PABPC4L, PSME4, SON, CEBPG, GTF3C4, KCNJ2, MIGA1, WDR44, CMPK1, IPO5,
PDE1A, NAA25, SEC24A, TMPPE, SLMAP, SLC30A9, RB1CC1, ATP6V1A, UBE3C, PTPRG, ZNF451, REL, CHML, YIPF4, AKAP10, TBK1, MTDH, HECW2, UBTD2, LIMA1, CXCL8, MAMDC2, TRIB1, STYX, PDZD2,
ZCCHC24, KCTD12, ZNF141, MAT2A, BCL2L11, LPL, RALGPS1, COX18, ATP11B, STK17B, PTPN11, CAMSAP2, RAPH1, DZIP3, NAPB, CCNB1, MTPN, LIN54, MRPL19, RBPJ, SVIP, NPEPPS, SLC25A4, LIPA, AHR,
SKA2, MGA, ZNF33A, ZFHX3, JAKMIP1, SLC25A32, SNRNP200, GLIPR1, BACE2, SH3GLB1, FGF2, VPS13C, LONRF2, SIAH1, DOCK10, ZNF664, DENND11, HSD17B11, FUT8, HS3ST3B1, CTDSPL2, ARK2N, STRN, ARPP19, TMEM68,
ACVR2B, PANK1, PEX11B, HNRNPDL, PRRG4, TIGAR, DST, ZWINT, DPY19L1, GMFB, RAD23B, RTN1, UQCRB, USP8, PXYLP1, RHOBTB3, BMP6, SF3B3, OXCT1, AC027644.4, XBP1, CBX3, ARAP2, SLC35A1, GLS,
ATM, CPNE8, PGK1, CDADC1, SKP2, PAWR, MCFD2, RNF41, JMJD1C, TSPYL1, MITF, ZFP30, TMX3, RHOQ, PRRC1, FAM3C, DDX18, PREX2, FAM13A, SAP30, JRKL, GRK3, FAM107B, NUDT11, SIK1,
RBM33, SERINC1, GPR180, AFF4, UTP14C, CILK1, ERMN, ITGB1, EVX2, B4GALT6, LHFPL2, KDM2A, CNOT6L, HLF, DENND6A, SSBP2, ATF2, AC093884.1, ORMDL1, NIPBL, EEA1, MYT1L, MACF1, ARL6IP1, UBE2G1,
BPNT2, ATP6V0A2, SGPL1, STARD13, ANTXR2, DDAH1, SPATS2L, TMEM65, CAAP1, ABHD5, KRIT1, RASEF, RAN, ABCE1, SNRK, TWF1, GMCL1, ELOVL5, SH3BP4, PAQR3, MMP3, NLK, RP2, ACOX1, CLIP1,
MAK16, DCAF12, ATG2B, THAP5, KCNC2, REV3L, NETO2, IGFBP5, CREB1, MEGF9, PPP6R3, ZNF365, SLC4A7, EXT1, CAMTA1, SPRED2, LAMP2, PWWP2A, OTUD1, MLLT10, PRDM1, KIAA0319L, MKX, GPSM2, COL1A1,
CD109, RABGEF1, SUSD6, HECA, PARD6B, NACC1, HSPA13, ANKRD12, PTPN9, MAN1A1, THRA, FOXN2, MTRR, LAMA4, CAMK2G, TRNP1, NR2C2, NARS1, MAPK9, USP31, NOVA1, MAP3K2, FLT1, FCHO2, SSH2,
ERI1, FGFR2, SPRY4, MYO9A, BOD1L1, COPS8, DUSP5, PRKAB2, ABHD18, CDK13, SOD2, TACC1, RBM26, ESF1, TWSG1, BCLAF1, NUP58, NHLRC3, USP6NL, ACTL6A, NIN, BAZ2B, PPIF, CDC50A, RRP1B,
DMD, NAMPT, ERICH3, ATL2, ARHGAP21, CYCS, GNPNAT1, GABPB2, DLGAP1, SEC61B, HAPSTR1, HSD17B12, PIKFYVE, C2orf69, MAP9, RAB31, CDK17, USP10, PRKAA1, STK38L, NCOA6, KBTBD2, PTPN4, KLHL15, MIER3,
MFSD6, AHCYL1, SOWAHC, TRIQK, HNRNPH2, PRKCB, RAP2A, TCEAL8, ELAVL1, PRRC2C, RASAL2, SRSF7, NCOA4, CNOT6, CD276, LEPROTL1, C5orf15, ZNF25, MTX3, RBPMS, PPM1A, C4orf46, SEPHS1, BBX, RALB,
WASHC4, TTL, NUDT4, NAA50, GRIA4, MED21, LRCH2, TMEM181, GATA6, PTPN12, ERO1A, UBQLN1, KIF2A, MAP4K3, APPL1, ZFC3H1, EREG, ZNF253, LEMD3, NPAT, LRRC37B, SPIN1, ABHD17B, CBLB, GGPS1,
RAPGEF2, MXI1, BCL11B, DCUN1D3, MAN2A2, SHH, HERC4, MMGT1, DENND5B, NDUFAF3, ATAD2, UBE2Z, PSMB2, MTF1, ADNP, EIF4E, CALU, BLOC1S5, NTN4, LYSMD1, INTS14, TMEM167A, HMGCS1, PPARA, SLC60A1,
PCDH18, ECT2, CELF1, BHMT2, TMEM106B, TGFBR1, BOLA3, TSHZ1, AUTS2, FAM199X, HMGN4, GDAP2, IDI1, SKAP2, SERP1, PPFIBP1, PKIA, MAPK6, EML4, CRIM1, C11orf58, TXLNA, JMY, PPP1R15A, PHC3,
AFTPH, BACH2, CRKL, SRPK1, ARPC5, EDEM1, BCAT1, MAP3K20, DNAJC10, NUP153, VPS29, MIEF1, TMBIM6, ZNF92, RAD21, VCAN, SV2B, ZNF730, KCNB1, NDUFA12, ENTPD7, DGKB, TSPYL5, USP24, SNX13,
PTCH1, PUDP, UTP15, RNF7, ZNF148, PUM2, TMTC3, IRF9, BNC2, EPHA3, CDH2, PSMD6, PPP1R15B, ATL3, SLC35F5, U2SURP, DYNLT3, MARCHF1, YAP1, TTC14, ARRDC3, RNF217, FEM1B, UFM1, AASDHPPT,
TARS3, BCL11A, KLF3, SOCS4, MKRN1, SEMA3D, CDK6, MEX3C, GRAMD2B, TUBD1, LRIG1, ZNF652, TOB2, MAP3K1, CBX6, SESN3, ADNP2, BRWD1, AC012213.5, C2CD5, YEATS2, CAMK2D, ERCC4, GPBP1L1, STX2,
UBR1, ZMYM2, INHBA, PDLIM5, DYNC1LI2, DSG2, CDKN1B, B2M, OAT, REEP3, SLC25A27, ACBD3, RPL7A, ACTR2, KIF1A, CUL5, FGFR1OP2, HDIP1, KIDINS220, PAX6, NOTCH2, CFAP45, SRD5A1, BCL2L13, OGA,
ATRN, UACA, ZDHHC17, STX12, SCAF8, ZNF566, LSM12, BCL2L2, STXBP4, DCUN1D4, FAT3, PDE4DIP, CNKSR2, VPS4B, CYB561, SLC11A2, MAFG, URB2, ACSL4, C21orf91, SLC2A13, GINS1, ZBTB34, SYT14, GLCCI1,
ATP6V1C1, PLEKHA3, ZEB1, MDM2, NCOA1, SPTSSB, HIF1A, RSBN1, RNF141, LMAN1, CHORDC1, CSGALNACT2, HNRNPU, BTBD1, DPY19L4, PAQR8, ZNF462, TMED7, GRPEL2, ACBD5, PNMA2, CDCA7, GINM1, CDKN2AIP, PRKX,
ASTN1, ZNF91, POLR3G, C1GALT1, DCTD, PSD3, ACTR1B, ASCC3, NSUN2, GDPD1, DAPK1, SNX4, RO60, BAG3, FYCO1, TCEA1, MED28, SHPRH, SASH1, E2F2, ITFG1, SMARCAD1, RNF6, PRKDC, LUZP2,
CREB3L2, TACC2, SLC5A3, ATP2B1, TGOLN2, USF3, RPL17-C18orf32, BRD1, SEC31A, ZNF230, CMTR2, YES1, JCHAIN, PRKCE, NEBL, CRIPT, SLAIN1, RRAS2, ACSL3, RCN2, SEPSECS, MAB21L1, VHL, ZC3H11A, PRKAR2B,
TNPO1, VDAC3, SPP1, ETNK1, GPBP1, LRRC19, DUS4L-BCAP29, ARL1, ABI1, ZNF514, GNL3L, SENP6, PLA2G12A, FAM241A, KAT6A, PTAR1, PKN2, FZD5, XRCC5, CD2AP, ZC3HAV1, SMAD5, IFIT1, ARF6, AIDA,
AFP, JUN, MOB4, KPNA5, PM20D2, ST8SIA3, CLOCK, MGAT4A, PIK3AP1, FDX1, MEF2A, PDIA4, ZYG11B, PSME3, RIMOC1, WAPL, OSMR, PNPLA8, KLF12, KCTD20, BLTP3A, CNTRL, IFT80, CCAR2, LY75,
FPGT, UTRN, SLC25A3, MISO1, ZNF616, EXOC8, NPTN, PAN3, HSPA12A, RAPGEF4, ATP13A3, DYRK1A, SLC17A5, LIG3, RABGGTB, ELOVL7, NAPEPLD, GTF2E1, DNAJB6, NUDT21, RNF19A, GPR137B, RNF111, LITAF, ELAPOR2,
RAP1B, CEP97, CCND1, TGFBR3, MINDY2, PDE10A, DPP8, IKZF2, PCMTD1, PTPRJ, HHIP, PNRC1, PELI2, MATR3, VAMP4, ELOVL6, TMEM41B, TOR1AIP1, KLHL28, RNF182, LIMS1, ADCY9, PRKD3, ZNF738, CYBRD1,
SCP2, PAIP2, SRP14, TRIM33, CPOX, SMG1, PCGF5, AEBP2, TIMP3, ADGRF5, DBT, ZFAND5, PITPNB, AHRR, SLC35G1, NR3C1, CREBZF, SMIM13, SCN1A, ZMIZ1, GABRG2, BMP2, FNBP1L, TMEM33, ADAR,
HSPE1-MOB4, RANBP2, GAS7, GCLC, PDPK1, DCBLD2, SIX1, TRAPPC13, TMEM123, EPSTI1, OCRL, HBEGF, SLC25A24, CCN1, CDH20, SMIM14, AP1S2, SREK1IP1, CEP55, ARL14EP, XIRP2, API5, TAF13, STXBP3, AL136295.5,
TFG, GBP1, PODXL, RNF11, SRSF11, TMEM9B, SERTAD2, NUS1, ZNF518B, DPYSL2, BCLAF3, UCHL5, TNFAIP2, SCARB2, MKRN3, ARHGAP12, ZNF493, LNPK, AKR1C2, CEP43, COL5A1, HSD17B4, LEPROT, ERBB3, CPNE3,
VGLL3, ARSK, AC005192.1, ANXA4, TRUB1, CCNI, UHMK1, SHTN1, RAB8B, FANCA, BLOC1S2, NRAS, C9orf72, CSNK1G3, YTHDF3, ZNRF3, PHACTR2, RFX7, PDHX, RSF1, GFM1, C18orf32, CCDC117, ZNF681, GNB5,
F3, DNAJA2, PGM3, MAPRE2, FBXO28, TNRC6A, CPD, TSPYL4, ARV1, UBE3A, MYD88, SBNO1, ERC1, RAB18, BHLHE40, IRS2, ADGRL2, AKAP9, WNK1, ETV1, ATXN7L1, CDKN3, SLFN5, DLL4, TENM3,
H1-0, ASS1, ARID4B, ZNF571, ANKRD29, FRS2, TLE3, EEF1A1, TCF4, TMEM64, SERTM1, NUP155, NAA30, MIS18BP1, HACD2, LNPEP, DDX60L, TRIM5, VAMP2, ZNF138, PPIL4, GLT8D1, GABARAPL2, PCBP1, ANGEL2,
MGAT2, DDX3Y, SLC7A11, IFI44, JAG1, ZNF121, GXYLT1, SLC2A12, EYA4, CLNS1A, CLVS2, FAM174A, SLC7A2, EPG5, FMR1, ASNSD1, ZXDB, TAOK1, VEZF1, NUFIP2, MKLN1, BLOC1S6, SRSF9, ZNF711, ARHGEF12,
CDH1, YWHAZ, TRIM37, ZNF449, SELENOI, ARL13B, MARCHF6, SGTB, NPM1, HLTF, FAT4, SPDL1, EPB41L1, MAP3K7, FBN2, DCLRE1B, HELZ, SNX6, GINS4, TMEM243, SYNPO2, PAX5, PAFAH1B2, PFDN1, WASF3,
ANKRD11, RAPGEF5, MAN1A2, PYGO1, NDFIP2, PIGK, G2E3, PEG10, PLD6, PDP1, MLEC, CPEB3, SGCB, HIRA, EIF2A, MSI2, TRIP11, EIF4G2, LINGO1, NCAM2, PMAIP1, UBE2D1, COL12A1, NCBP1, GAS2L3,
TLCD4, NRXN3, ATOSB, ATRNL1, PPAT, PALM2AKAP2, FAM8A1, PRKAR1A, PHF20L1, FBXL3, GRSF1, HSPD1, MLLT11, MATN3, BLTP3B, NKTR, ANKRD50, AKAP11, LRP1, PTPRB, MFAP3, FHIP2A, RBMS1, SMNDC1, RAB1A,
SLC30A4, CMTM4, MYBL1, FBXO30, ZNF507, SUZ12, SMAD2, MAP3K21, IPO7, CHRAC1, GCC2, IFNAR1, EOGT, METAP2, NLGN2, HNRNPA3, RPS27L, DCP2, FNDC3A, GAREM1, TBC1D12, KDELR2, ELF1, SELENOT, VAMP3,
SKIL, ZNF627, DARS1, LETMD1, SLC6A15, CSNK1A1, PRICKLE2, LIX1L, GJA1, IRF2BP2, ACAP2, SMC4, SLC9D1, POLI, POGLUT3, HOXB2, WASL, UBXN7, KDM5A, MTMR6, THOC2, AP1S3, TAB2, PCMTD2, ZNF326,
ALG11, PRKAA2, SHOC2, IBTK, RYBP, CSDE1, CTSS, PRKACB, GATM, UBE2W, ZNF273, AK4, MAGT1, RDX, ELK4, LRRC58, PTBP3, ITGAV, RAB22A, IFRD1, TMEM236, CCNJ, MED13, ZNF614, EIF2AK2,
FUBP3, DAAM1, ERGIC2, MAP2, MFSD1, CCNT1, PHF6, EFEMP1, SEC16A, CDCP1, GNA13, GJC1, SLC12A2, RC3H1, MSL1, ZNF207, MBNL1, RAB5C, EFR3A, NOL4L, AP001273.2, SERBP1, RGS4, YOD1, DYNC2LI1,
CGGBP1, CMTM6, ZBTB5, NRP1, EDIL3, SIN3B, DAG1, THBS1, REV1, SLC71A1, ZNF697, NSUN3, PFN2, EPDR1, MASTL, UBR7, RCHY1, G3BP2, LPGAT1, EDEM3, SLC39A10, EMC6, NCK1, OSTM1, SGK1,
CPM, ITGB8, LIN28B, RC3H2, PPP4R2, BNIP3, GOLPH3, TPM4, FBXO45, BCAP29, MPP7, LPCAT1, TIMM10B, SPTBN1, MYZAP, B4GALT5, CALD1, ZNF714, BLTP1, KLF11, REEP5, GRAMD4, CCDC138, UTY, WDFY1,
COQ7, NR4A2, MBTD1, POLR2M, SECISBP2L, FOXN3, SGPP1, PMP2, GSPT1, NAP1L1, SEPTIN7, ADH5, NBR1, LCOR, HIPK3, GABPB1, SELENOF, RALGPS2, THUMPD3, PTPRE, RIN2, MTAP
